GO term: ethanolamine transport
Species: Homo sapiens
Database: Gene Ontology annotations
Description: The directed movement of ethanolamine into, out of or within a cell, or between cells, by means of some agent such as a transporter or pore. Ethanolamine (2-aminoethanol, monoethanolamine) is an amino alcohol that occurs widely in living organisms as a constituent of certain types of phospholipids, such as phosphatidylethanolamine.
Identifier: GO:0034229
Synonyms: 2-aminoethanol transport; monoethanolamine transport
Parent terms: is a amine transport; is a organic hydroxy compound transport
Aspect: biological process
Evidence codes: IDA direct assay; IEA electronic annotation

Genes annotated directly (4):
- SLC44A1 (solute carrier family 44 member 1): involved in, IDA PMID:33789160
- FLVCR1 (FLVCR choline and heme transporter 1): involved in, IEA
- SLC44A2 (solute carrier family 44 member 2 (CTL2 blood group)): involved in, IDA PMID:33789160
- FLVCR2 (FLVCR choline and putative heme transporter 2): involved in, IEA
